# granulocyte differentiation

Organism: Rattus norvegicus
Source: Gene Ontology annotations
Aspect: biological process
Evidence codes: IEA electronic annotation; IEP expression pattern; ISO sequence orthology; ISS sequence or structural similarity

The process in which a myeloid precursor cell acquires the specialized features of a granulocyte. Granulocytes are a class of leukocytes characterized by the presence of granules in their cytoplasm. These cells are active in allergic immune reactions such as arthritic inflammation and rashes. This class includes basophils, eosinophils and neutrophils.

Genes annotated directly (8):
- Hsd3b1 (hydroxy-delta-5-steroid dehydrogenase, 3 beta- and steroid delta-isomerase 1): involved in, IEP PMID:18401763
- Srp54a (signal recognition particle 54A): involved in, ISS; ISO
- Cebpe (CCAAT/enhancer binding protein epsilon): involved in, IEA; ISO
- Kdm1a (lysine demethylase 1A): involved in, ISO
- Cebpa (CCAAT/enhancer binding protein alpha): involved in, ISS; IEA
- Cyp19a1 (cytochrome P450, family 19, subfamily a, polypeptide 1): involved in, IEP PMID:18401763
- Bap1 (BRCA1 associated deubiquitinase 1): involved in, IEA; ISO
- Clpb (ClpB family mitochondrial disaggregase): involved in, ISS; ISO

Genes annotated directly: acts upstream of or within, ISO (8):
- Ap3b1 (adaptor related protein complex 3 subunit beta 1)
- Sp3 (Sp3 transcription factor)
- Zfpm1 (zinc finger protein, multitype 1)
- Nkap (NFKB activating protein)
- Cited2 (Cbp/p300 interacting transactivator with ED-rich tail 2)
- Cbfa2t3 (CBFA2/RUNX1 partner transcriptional co-repressor 3)
- L3mbtl3 (L3MBTL histone methyl-lysine binding protein 3)
- Spi1 (Spi-1 proto-oncogene)

Further genes annotated to more specific terms (15):
Csf2, Dhrs7b, Fam3c, Fasn, Fosl2, Gata1, Gata2, Il17c, Il25, Jagn1, Lbr, Lef1, Lyn, Stat5a, Tal1

Identifier: GO:0030851
Synonyms: granulocyte cell differentiation
Parent terms: is a myeloid leukocyte differentiation
Child terms with annotated genes: basophil differentiation (2); eosinophil differentiation (5); neutrophil differentiation (11)
